G37868ZX
Homo sapiens, Harmonizome dataset GlyGen Glycosylated Proteins

Link: https://glygen.org/glycan/G37868ZX
Set type: glycan
Association: protein-ligand (chemical) associations curated from protein association studies
Measurement: association by literature curation

Genes (59):
A1BG A2M ACE2 AGT AHSG APOB APOH BTF3P11 BTN1A1 C4A C4B CD14 CD40LG CEL CFH CLU CP CSN1S1 DSC2 F11 F2 F3 FGB FGG FN1
GGT1 GNPTG HP HPX IGHA1 IGHA2 IGHG1 IGHG2 IGHG3 IGHG4 IGHM ITIH1 ITIH4 JCHAIN KLK3 LCN2 LCP1 LGALS3BP LRG1 LTF MRC1 NELL1 NRG1 ORM1 PIGR
PROC SERPINA1 SERPINA3 SERPINC1 SERPINF1 THBS1 TIMP1 TNC VTN
